Organism: Homo sapiens
Source: Gene Ontology annotations
Aspect: biological process
Evidence codes: IDA direct assay

Genes annotated directly (2):
- ACOT4 (acyl-CoA thioesterase 4): involved in, IDA PMID:16141203
- ACOT8 (acyl-CoA thioesterase 8): involved in, IDA PMID:16141203

Further genes annotated to more specific terms (21):
- AASDHPPT (aminoadipate-semialdehyde dehydrogenase-phosphopantetheinyl transferase)
- ACSF3 (acyl-CoA synthetase family member 3)
- ADSS2 (adenylosuccinate synthase 2)
- ALDH18A1 (aldehyde dehydrogenase 18 family member A1)
- ALDH1L1 (aldehyde dehydrogenase 1 family member L1)
- ALDH1L2 (aldehyde dehydrogenase 1 family member L2)
- ASS1 (argininosuccinate synthase 1)
- DDO (D-aspartate oxidase)
- GAD1 (glutamate decarboxylase 1)
- GLUD1 (glutamate dehydrogenase 1)
- GLUD2 (glutamate dehydrogenase 2)
- GLUL (glutamate-ammonia ligase)
- GOT1 (glutamic-oxaloacetic transaminase 1)
- GOT2 (glutamic-oxaloacetic transaminase 2)
- MTHFS (methenyltetrahydrofolate synthetase)
- OAT (ornithine aminotransferase)
- PYCR1 (pyrroline-5-carboxylate reductase 1)
- PYCR2 (pyrroline-5-carboxylate reductase 2)
- QPRT (quinolinate phosphoribosyltransferase)
- RIMKLA (ribosomal modification protein rimK like family member A)
- RIMKLB (ribosomal modification protein rimK like family member B)

GO term: dicarboxylic acid catabolic process
The chemical reactions and pathways resulting in the breakdown of dicarboxylic acids, any organic acid containing two carboxyl (-COOH) groups.
Identifier: GO:0043649
Synonyms: dicarboxylate catabolic process; dicarboxylate catabolism; dicarboxylic acid breakdown; dicarboxylic acid catabolism; dicarboxylic acid degradation
Parent terms: is a dicarboxylic acid metabolic process; is a carboxylic acid catabolic process
Child terms with annotated genes: L-aspartate catabolic process (5); L-glutamate catabolic process (10); 10-formyltetrahydrofolate catabolic process (3); quinolinate catabolic process (1); folic acid catabolic process (1); malonate catabolic process (1)
